# PMC3929326 F6

Organism: Homo sapiens
Source: Enrichr library PFOCR Pathways 2023
Set type: genes read from a pathway figure of a published paper
Resource: https://pfocr.wikipathways.org/

Genes (9):
CRB3, AMOT, PATJ, TAFAZZIN, NF2, SCRIB, LATS1, LATS2, MST1

Study: PMC3929326
